Organism: Homo sapiens
Source: miEAA, miRPathDB GO Biological process mature

microRNAs (8):
hsa-miR-1179, hsa-miR-125b-5p, hsa-miR-203a-3p, hsa-miR-223-3p, hsa-miR-29a-3p, hsa-miR-29b-3p, hsa-miR-452-5p, hsa-miR-621

microRNA set: positive regulation of response to oxidative stress
